Organism: Homo sapiens
Source: miEAA, NPInter mature

microRNAs (65):
hsa-miR-519c-3p, hsa-miR-424-3p, hsa-miR-516b-3p, hsa-miR-298, hsa-miR-320d, hsa-miR-655-3p, hsa-miR-518e-3p, hsa-miR-105-3p, hsa-miR-522-3p, hsa-miR-548i, hsa-miR-578, hsa-miR-548c-3p, hsa-miR-15a-3p, hsa-miR-518f-3p, hsa-miR-93-3p, hsa-miR-3156-5p, hsa-miR-670-3p, hsa-miR-875-3p, hsa-miR-154-3p, hsa-miR-148b-3p, hsa-miR-381-3p, hsa-miR-320c, hsa-miR-548a-5p, hsa-miR-516a-3p, hsa-miR-15b-3p,
hsa-miR-523-3p, hsa-miR-548j-5p, hsa-miR-548b-3p, hsa-miR-495-3p, hsa-miR-320b, hsa-miR-374b-3p, hsa-miR-146a-3p, hsa-miR-548g-3p, hsa-miR-433-3p, hsa-miR-383-5p, hsa-miR-199b-3p, hsa-miR-520c-3p, hsa-miR-497-3p, hsa-miR-130b-3p, hsa-miR-519a-3p, hsa-miR-421, hsa-miR-330-3p, hsa-miR-627-5p, hsa-miR-758-3p, hsa-miR-526a-5p, hsa-miR-155-3p, hsa-miR-300, hsa-miR-548h-5p, hsa-miR-944, hsa-miR-548n,
hsa-miR-2115-3p, hsa-miR-589-3p, hsa-miR-559, hsa-miR-195-3p, hsa-miR-487a-3p, hsa-miR-409-5p, hsa-miR-4286, hsa-miR-9-3p, hsa-miR-320a-3p, hsa-miR-518d-3p, hsa-miR-3180-3p, hsa-miR-519b-3p, hsa-miR-548w, hsa-miR-4326, hsa-miR-548d-3p

microRNA set: ECHDC1
